Kinase: PLK2 (polo like kinase 2)
Species: Homo sapiens
Database: PTMsigDB
Category: kinase substrate sites curated by PhosphoSitePlus

Substrates and sites (9):
- CALU (calumenin): S44; T60; T196
- CPAP (centrosome assembly and centriole elongation protein): S595; S589
- FBXW7 (F-box and WD repeat domain containing 7): S349; S176; S25
- NPM1 (nucleophosmin 1): S4
- PLK1 (polo like kinase 1): S137
- SNCA (synuclein alpha): S129
- SNCB (synuclein beta): S118
- TP73 (tumor protein p73): S48
- YWHAE (tyrosine 3-monooxygenase/tryptophan 5-monooxygenase activation protein epsilon): T208
